# PMC4654819-12864 2015 2179 MOESM3 ESM.xlsx-add file3a-RefSeq UP

Organism: Homo sapiens
Source: Enrichr library Rummagene signatures
Set type: gene sets mined from supplementary tables of open-access papers
Resource: https://rummagene.com/

Labelled up (150):
- ABHD16B (abhydrolase domain containing 16B)
- ANKRD16 (ankyrin repeat domain 16)
- APC2 (APC regulator of Wnt signaling pathway 2)
- ARAF (A-Raf proto-oncogene, serine/threonine kinase)
- ARHGAP27 (Rho GTPase activating protein 27)
- ARSI (arylsulfatase family member I)
- ASIC1 (acid sensing ion channel subunit 1)
- ATOSB (atos homolog B)
- ATP13A2 (ATPase cation transporting 13A2)
- BSCL2 (BSCL2 lipid droplet biogenesis associated, seipin)
- C1QTNF6 (C1q and TNF related 6)
- C2CD2L (C2CD2 like)
- CCDC102A (coiled-coil domain containing 102A)
- CCDC28B (coiled-coil domain containing 28B)
- CD22 (CD22 molecule)
- CDR2L (cerebellar degeneration related protein 2 like)
- CEBPA (CCAAT enhancer binding protein alpha)
- CITED1 (Cbp/p300 interacting transactivator with ED-rich tail 1)
- CPLX1 (complexin 1)
- CPNE2 (copine 2)
- CSPG4 (chondroitin sulfate proteoglycan 4)
- CTNND2 (catenin delta 2)
- CUEDC1 (CUE domain containing 1)
- DAAM2 (dishevelled associated activator of morphogenesis 2)
- DAGLA (diacylglycerol lipase alpha)
- DDAH2 (DDAH family member 2, ADMA-independent)
- DGKZ (diacylglycerol kinase zeta)
- DIPK1B (divergent protein kinase domain 1B)
- DMTN (dematin actin binding protein)
- E2F2 (E2F transcription factor 2)
- EEPD1 (endonuclease/exonuclease/phosphatase family domain containing 1)
- EFNB3 (ephrin B3)
- EIF5A (eukaryotic translation initiation factor 5A)
- EIF5AL1 (eukaryotic translation initiation factor 5A like 1)
- EPN1 (epsin 1)
- ETNK2 (ethanolamine kinase 2)
- ETV4 (ETS variant transcription factor 4)
- EVI5L (ecotropic viral integration site 5 like)
- FAM131C (family with sequence similarity 131 member C)
- FAM184A (family with sequence similarity 184 member A)
- FASTKD4 (FASTK mitochondrial RNA regulator 4)
- FBXO41 (F-box protein 41)
- FGFRL1 (fibroblast growth factor receptor like 1)
- FOXI3 (forkhead box I3)
- FUZ (fuzzy planar cell polarity protein)
- GALR2 (galanin receptor 2)
- GGT1 (gamma-glutamyltransferase 1)
- GGT2P (gamma-glutamyltransferase 2, pseudogene)
- GGT3P (gamma-glutamyltransferase 3 pseudogene)
- GGTLC1 (gamma-glutamyltransferase light chain 1)
- GGTLC2 (gamma-glutamyltransferase light chain 2)
- GGTLC3 (gamma-glutamyltransferase light chain family member 3)
- GPR153 (G protein-coupled receptor 153)
- GSTM3 (glutathione S-transferase mu 3)
- H2AC4 (H2A clustered histone 4)
- H2AC8 (H2A clustered histone 8)
- HDAC5 (histone deacetylase 5)
- HIC1 (HIC ZBTB transcriptional repressor 1)
- HIPK2 (homeodomain interacting protein kinase 2)
- HPS1 (HPS1 biogenesis of lysosomal organelles complex 3 subunit 1)
- HPS4 (HPS4 biogenesis of lysosomal organelles complex 3 subunit 2)
- HSD17B1 (hydroxysteroid 17-beta dehydrogenase 1)
- IFRD2 (interferon related developmental regulator 2)
- IKBKE (inhibitor of nuclear factor kappa B kinase subunit epsilon)
- IPO13 (importin 13)
- KATNB1 (katanin regulatory subunit B1)
- KCNC4 (potassium voltage-gated channel subfamily C member 4)
- KCNQ1 (potassium voltage-gated channel subfamily Q member 1)
- KCTD13 (potassium channel tetramerization domain containing 13)
- KIAA0319 (KIAA0319)
- KIF3C (kinesin family member 3C)
- KLHL23 (kelch like family member 23)
- LOXL4 (lysyl oxidase like 4)
- LRFN3 (leucine rich repeat and fibronectin type III domain containing 3)
- LRP2 (LDL receptor related protein 2)
- LY6G5C (lymphocyte antigen 6 family member G5C)
- MAP3K14 (mitogen-activated protein kinase kinase kinase 14)
- MAP7D1 (MAP7 domain containing 1)
- MAZ (MYC associated zinc finger protein)
- MEIS3 (Meis homeobox 3)
- MEIS3P1 (Meis homeobox 3 pseudogene 1)
- MEIS3P2 (Meis homeobox 3 pseudogene 2)
- MIGA2 (mitoguardin 2)
- MON1A (MON1 vesicular trafficking associated A)
- MOSPD3 (motile sperm domain containing 3)
- MTUS2 (microtubule associated scaffold protein 2)
- MYBL2 (MYB proto-oncogene like 2)
- NDST2 (N-deacetylase and N-sulfotransferase 2)
- NECTIN1 (nectin cell adhesion molecule 1)
- NFATC4 (nuclear factor of activated T cells 4)
- NLGN2 (neuroligin 2)
- NPFF (neuropeptide FF-amide peptide precursor)
- NR1H3 (nuclear receptor subfamily 1 group H member 3)
- PAQR4 (progestin and adipoQ receptor family member 4)
- PARD6A (par-6 family cell polarity regulator alpha)
- PCBP3 (poly(rC) binding protein 3)
- PCIF1 (phosphorylated CTD interacting factor 1)
- PDLIM2 (PDZ and LIM domain 2)
- PHC2 (polyhomeotic homolog 2)
- PIK3R2 (phosphoinositide-3-kinase regulatory subunit 2)
- PITPNM1 (phosphatidylinositol transfer protein membrane associated 1)
- PKD1L1 (polycystin 1 like 1, transient receptor potential channel interacting)
- POLR2J (RNA polymerase II subunit J)
- POLR2J2 (RNA polymerase II subunit J2)
- POLR2J3 (RNA polymerase II subunit J3)
- POMGNT2 (protein O-linked mannose N-acetylglucosaminyltransferase 2 (beta 1,4-))
- PPP2R5B (protein phosphatase 2 regulatory subunit B'beta)
- PREX1 (phosphatidylinositol-3,4,5-trisphosphate dependent Rac exchange factor 1)
- PRR7 (proline rich 7, synaptic)
- PTMS (parathymosin)
- RARA (retinoic acid receptor alpha)
- RASD2 (RASD family member 2)
- RBM38 (RNA binding motif protein 38)
- RFXANK (regulatory factor X associated ankyrin containing protein)
- RNF157 (ring finger protein 157)
- RPH3AL (rabphilin 3A like (without C2 domains))
- RUNDC3A (RUN domain containing 3A)
- SAMD4B (sterile alpha motif domain containing 4B)
- SCAP (SREBF chaperone)
- SEPTIN3 (septin 3)
- SHB (SH2 domain containing adaptor protein B)
- SKIDA1 (SKI/DACH domain containing 1)
- SLC16A13 (solute carrier family 16 member 13)
- SLC25A23 (solute carrier family 25 member 23)
- SLC25A35 (solute carrier family 25 member 35)
- SLC27A4 (solute carrier family 27 member 4)
- SLC38A7 (solute carrier family 38 member 7)
- SLC68A1 (solute carrier family 68 member 1)
- SMG5 (SMG5 nonsense mediated mRNA decay factor)
- SNX33 (sorting nexin 33)
- SORBS3 (sorbin and SH3 domain containing 3)
- SOX11 (SRY-box transcription factor 11)
- SPNS2 (SPNS lysolipid transporter 2, sphingosine-1-phosphate)
- SRRM3 (serine/arginine repetitive matrix 3)
- STARD10 (StAR related lipid transfer domain containing 10)
- STK32C (serine/threonine kinase 32C)
- TGFBR3L (transforming growth factor beta receptor 3 like)
- TMEM129 (transmembrane protein 129, E3 ubiquitin ligase)
- TP53INP2 (tumor protein p53 inducible nuclear protein 2)
- TRAF7 (TNF receptor associated factor 7)
- TTLL4 (tubulin tyrosine ligase like 4)
- UBOX5 (U-box domain containing 5)
- UNC79 (unc-79 subunit of NALCN channel complex)
- UPP1 (uridine phosphorylase 1)
- USH1G (USH1 protein network component sans)
- USP35 (ubiquitin specific peptidase 35)
- VWF (von Willebrand factor)
- XRCC3 (X-ray repair cross complementing 3)
- ZC3H12A (zinc finger CCCH-type containing 12A)
- ZNF771 (zinc finger protein 771)

Study: PMC4654819
